# phosphatidylinositol phosphorylation (GO:0046854)

Organism: Caenorhabditis elegans
Source: WormEnrichr library GO Biological Process AutoRIF
Set type: genes linked to the term through PubMed papers that mention both

Genes (21):
age-1, arf-6, daf-16, daf-2, dyn-1, gla-3, ins-18, let-60, mpk-1, mtm-1, nca-2, pbo-4, piki-1, rab-10, rme-1, sdpn-1, sir-2.1, unc-64, unc-68, unc-77, vps-34
